Organism: Candida dubliniensis CD36
Source: Gene Ontology annotations
Aspect: molecular function
Evidence codes: IEA electronic annotation

Genes annotated directly (3):
- DOT5 (thioredoxin peroxidase): enables, IEA
- CD36_86310: enables, IEA
- CD36_86140: enables, IEA

Further genes annotated to more specific terms (3):
CD36_60860, TRP99, AHP2

GO term: thioredoxin-dependent peroxiredoxin activity
Catalysis of the reaction: [thioredoxin]-dithiol + a hydroperoxide = [thioredoxin]-disulfide + an alcohol + H2O.
Identifier: GO:0140824
Parent terms: is a peroxiredoxin activity
Child terms with annotated genes: thioredoxin peroxidase activity (4)
